Structure: trachea (part 4 of 4)
Species: Mus musculus
Database: Alliance of Genome Resources curated wild-type expression
Identifier: EMAPA:16853
Parent terms: part of lower respiratory tract
Child terms with annotated genes: trachea mesenchyme (76); trachea epithelium (145); trachea vascular element (3); carina trachea (6); trachea cartilaginous ring (51); trachea smooth muscle (12); trachealis (1); trachea blood vessel (6); trachea connective tissue (44)
Aspect: anatomical structure

Genes expressed here, continued:
- Krt7: (TS23, RNA in situ) PMID:21267068
- Itsn2: (TS28, knock-in reporter) PMID:24194600
- Mmp15: (TS22, RNA in situ) PMID:14681479
- Atp2b1: (TS28, knock-in reporter) PMID:24194600
- Col27a1: (TS23, RNA in situ) PMID:21267068
- Arhgap23: (TS28, knock-in reporter) PMID:24194600
- Tm4sf4: (TS28, knock-in reporter) PMID:24194600
- Tmem51: (TS28, knock-in reporter) PMID:24194600
- Bltp1: (TS28, knock-in reporter) PMID:24194600
- Kif26b (kinesin family member 26B): (TS28, knock-in reporter) PMID:24194600
- Creld2: (TS28, knock-in reporter) PMID:24194600
- Htr1b: (TS28, knock-in reporter) PMID:24194600
- Afg2a: (TS28, knock-in reporter) PMID:24194600
- KF876689: (TS17, RNA in situ) PMID:24939938
- Stox2: (TS28, knock-in reporter) PMID:24194600
- Prokr1: (TS28, knock-in reporter) PMID:24194600
- Smc1a: (TS22, RNA in situ) PMID:14681479
- Dnajc14: (TS28, knock-in reporter) PMID:24194600
- Katnb1: (TS28, knock-in reporter) PMID:24194600
- Irf6: (TS23, RNA in situ) PMID:21267068
- Npepps: (TS22, RNA in situ) PMID:14681479
- Dhx30: (TS28, knock-in reporter) PMID:24194600
- Atp7b: (TS23, RNA in situ) PMID:21267068
- Prpf6: (TS28, knock-in reporter) PMID:24194600
- Mtmr2: (TS28, knock-in reporter)
- Emg1: (TS28, knock-in reporter) PMID:24194600
- St14: (TS28, RT-PCR) PMID:20152175
- Mal2: (TS23, RNA in situ) PMID:21267068
- Arhgap11a: (TS22, RNA in situ) PMID:14681479
- Bcl3: (TS28, knock-in reporter) PMID:24194600
- Mtpn: (TS22, RNA in situ) PMID:14681479
- Dnajc18: (TS28, knock-in reporter) PMID:24194600
- Wif1: (TS22, RNA in situ) PMID:14681479
- Myorg: (TS28, knock-in reporter) PMID:24194600
- Pdzd8: (TS28, knock-in reporter) PMID:24194600
- Vwa1: (TS28, knock-in reporter) PMID:24194600
- P4hb: (TS28, knock-in reporter) PMID:24194600
- Slc25a35: (TS28, knock-in reporter) PMID:24194600
- Rad1: (TS28, knock-in reporter) PMID:24194600
- Iars1: (TS22, RNA in situ) PMID:14681479
- Tmem106b (transmembrane protein 106B): (TS28, knock-in reporter) PMID:24194600
- Dhx29: (TS28, knock-in reporter) PMID:24194600
- Atf3: (TS28, knock-in reporter) PMID:24194600
- Tas2r138: (TS28, knock-in reporter) PMID:24194600
- Dtymk: (TS22, RNA in situ) PMID:14681479
- Leprotl1: (TS28, knock-in reporter) PMID:24194600
- Slc25a3: (TS28, knock-in reporter) PMID:24194600; (TS22, RNA in situ) PMID:14681479
- Lrrfip1: (TS28, knock-in reporter) PMID:24194600
- Prune1: (TS28, knock-in reporter) PMID:24194600
- Spint2: (TS28, RT-PCR) PMID:20152175
- Golga7: (TS28, knock-in reporter) PMID:24194600
- Tprn: (TS28, knock-in reporter) PMID:24194600
- Prim2: (TS22, RNA in situ) PMID:14681479
- Pms1: (TS28, knock-in reporter) PMID:24194600
- Tenm2: (TS22, RNA in situ) PMID:17953485; (TS22, RNA in situ) PMID:14681479
- Pnpo: (TS22, RNA in situ) PMID:14681479
- Dnajb3: (TS28, knock-in reporter) PMID:24194600
- P3h4: (TS22, RNA in situ) PMID:14681479
- Trim39: (TS28, knock-in reporter) PMID:24194600
- Mdh2: (TS22, RNA in situ) PMID:14681479
- Fzd7: (TS22, RNA in situ) PMID:14681479
- Plpp3: (TS22, RNA in situ) PMID:14681479
- Ndufs2: (TS22, RNA in situ) PMID:14681479
- Otud4: (TS28, knock-in reporter) PMID:24194600
- Ash2l: (TS28, knock-in reporter) PMID:24194600
- Cyp2f2: (TS23, RNA in situ) PMID:21267068; (TS22, RNA in situ) PMID:14681479
- Pgk1: (TS22, RNA in situ) PMID:14681479
- Hspa4l: (TS23, RNA in situ) PMID:21267068
- Tyms: (TS22, RNA in situ) PMID:14681479; (TS28, knock-in reporter) PMID:24194600
- Zfpl1: (TS28, knock-in reporter) PMID:24194600
- Phkg2 (phosphorylase kinase, gamma 2 (testis)): (TS28, knock-in reporter) PMID:24194600
- Ift22: (TS28, knock-in reporter) PMID:24194600
- Exo1: (TS23, RNA in situ) PMID:21267068
- Tubg2 (tubulin, gamma 2): (TS27, immunohistochemistry) PMID:26882546
- Ube3c: (TS28, knock-in reporter) PMID:24194600
- Cd81: (TS22, RNA in situ) PMID:14681479
- Slit2: (TS22, RNA in situ) PMID:14681479
- Hsd17b10: (TS22, RNA in situ) PMID:14681479
- Odc1: (TS28, knock-in reporter) PMID:24194600; (TS22, RNA in situ) PMID:14681479
- Cox7c: (TS28, knock-in reporter) PMID:24194600
- Twf1: (TS22, RNA in situ) PMID:14681479
- Pon2: (TS28, knock-in reporter) PMID:24194600
- Tmprss2: (TS28, RT-PCR) PMID:20152175
- Adh5: (TS28, knock-in reporter) PMID:24194600
- Kif11: (TS22, RNA in situ) PMID:14681479
- Sorl1: (TS28, knock-in reporter) PMID:24194600; (TS23, RNA in situ) PMID:21267068
- Fgf10: (TS22, RNA in situ) PMID:14681479; (TS26, RT-PCR) PMID:28827394; 2 more
- Synm (synemin, intermediate filament protein): (TS28, knock-in reporter) PMID:24194600
- Pigq: (TS22, RNA in situ) PMID:14681479; (TS28, knock-in reporter) PMID:24194600
- Atp6v0a4: (TS28, knock-in reporter) PMID:24194600
- Pcx: (TS22, RNA in situ) PMID:14681479
- Enpp5: (TS28, knock-in reporter) PMID:24194600
- Clca3a2: (TS23, RNA in situ) PMID:21267068
- Cybrd1: (TS28, knock-in reporter) PMID:24194600
- Cxcr2 (C-X-C motif chemokine receptor 2): (TS19, immunohistochemistry) PMID:11444905; (TS20, immunohistochemistry) PMID:11444905; 1 more
- Zbed4: (TS28, knock-in reporter) PMID:24194600
- Gins1: (TS22, RNA in situ) PMID:14681479
- Smurf1: (TS28, knock-in reporter) PMID:24194600
- Tbc1d4: (TS28, knock-in reporter) PMID:24194600
- Ccnd2: (TS22, RNA in situ) PMID:14681479
- Sod1: (TS22, RNA in situ) PMID:14681479
- Mrpl51: (TS28, knock-in reporter) PMID:24194600
- Arf3: (TS22, RNA in situ) PMID:14681479
- Flnb: (TS23, RNA in situ) PMID:21267068
- Unc45a: (TS28, knock-in reporter) PMID:24194600
- St6galnac4: (TS22, RNA in situ) PMID:14681479
- Stambp: (TS28, knock-in reporter) PMID:24194600
- Mylip: (TS28, knock-in reporter) PMID:24194600; (TS22, RNA in situ) PMID:14681479
- Ptcd3: (TS28, knock-in reporter) PMID:24194600
- Urod: (TS22, RNA in situ) PMID:14681479
- Otud6b: (TS28, knock-in reporter) PMID:24194600
- Usp14: (TS28, knock-in reporter) PMID:24194600
- Atp1a3: (TS24, RNA in situ) PMID:8203495
- Wdr12: (TS28, knock-in reporter) PMID:24194600
- Ak3: (TS22, RNA in situ) PMID:14681479
- Ccl9: (TS28, knock-in reporter) PMID:24194600
- Pmel: (TS22, RNA in situ) PMID:14681479
- Myocd: (TS21, RNA in situ) PMID:11439182; (TS24, RNA in situ) PMID:12640126
- S100b: (TS22, RNA in situ) PMID:12466854; (TS22, RNA in situ) PMID:14681479
- Cox4i2: (TS22, RNA in situ) PMID:14681479
- Prrx2 (paired related homeobox 2): (TS22, RNA in situ) PMID:14681479
- Mboat7: (TS28, knock-in reporter) PMID:24194600
- Ankub1: (TS28, knock-in reporter) PMID:24194600
- Foxf1: (TS20, RNA in situ) PMID:26294094; (TS21, RNA in situ) PMID:26294094; 1 more
- Emb: (TS23, RNA in situ) PMID:21267068
- Dcxr: (TS28, knock-in reporter) PMID:24194600
- Aptx: (TS28, knock-in reporter) PMID:24194600
- Kcnb1: (TS28, knock-in reporter) PMID:24194600
- Tubb4a: (TS22, RNA in situ) PMID:14681479; (TS26, immunohistochemistry) PMID:28827394
- Gpr87 (G protein-coupled receptor 87): (TS28, knock-in reporter) PMID:24194600
- Pof1b (premature ovarian failure 1B): (TS23, RNA in situ) PMID:21267068
- Acta2: (TS19, RT-PCR) PMID:26093309; (TS21, RT-PCR) PMID:26093309; 4 more
- Ap1g1: (TS28, knock-in reporter) PMID:24194600
- Usf3: (TS28, knock-in reporter) PMID:24194600
- Pkp4: (TS28, knock-in reporter) PMID:24194600
- Gpx1: (TS28, knock-in reporter) PMID:24194600
- Mrps25 (mitochondrial ribosomal protein S25): (TS28, knock-in reporter) PMID:24194600
- Adam23: (TS27, RT-PCR) PMID:24589776; (TS28, RT-PCR) PMID:24589776
- Prnp: (TS23, RNA in situ) PMID:21267068
- Clca3a1: (TS25, RNA in situ) PMID:19210762
- Trabd2b: (TS21, RNA in situ) PMID:29428562
- Lgals3 (lectin, galactose binding, soluble 3): (TS28, knock-in reporter) PMID:24194600
- Cldn7: (TS23, RNA in situ) PMID:21267068
- Atp6v1g1: (TS22, RNA in situ) PMID:14681479
- Pttg1: (TS28, knock-in reporter) PMID:24194600
- Mast3: (TS28, knock-in reporter) PMID:24194600
- Sostdc1 (sclerostin domain containing 1): (TS23, RNA in situ) PMID:21267068; (TS28, knock-in reporter) PMID:24194600
- Zbtb43: (TS28, knock-in reporter) PMID:24194600
- Ssc5d (scavenger receptor cysteine rich family, 5 domains): (TS28, RT-PCR) PMID:21217009
- Cckar: (TS23, RNA in situ) PMID:21267068
- Slc25a21: (TS22, RNA in situ) PMID:14681479
- Ppp2cb: (TS28, knock-in reporter) PMID:24194600
- Col4a1: (TS22, RNA in situ) PMID:14681479
- Slc26a2 (solute carrier family 26 (sulfate transporter), member 2): (TS23, RNA in situ) PMID:21267068; (TS22, RNA in situ) PMID:14681479
- Adcy2: (TS22, RNA in situ) PMID:14681479
- Mcm7: (TS22, RNA in situ) PMID:14681479
- Acss1: (TS22, RNA in situ) PMID:14681479
- Gimap8: (TS28, knock-in reporter) PMID:24194600
- Dusp9: (TS22, RNA in situ) PMID:14681479; (TS19, RT-PCR) PMID:18342301
- Wdr47: (TS28, western) PMID:32320668
- Slc9a6: (TS28, knock-in reporter)
- Daam2 (dishevelled associated activator of morphogenesis 2): (TS23, RNA in situ) PMID:21267068; (TS28, knock-in reporter) PMID:24194600
- Eaf1: (TS28, knock-in reporter) PMID:24194600
- F13a1: (TS28, knock-in reporter) PMID:24194600
- Mboat1: (TS23, RNA in situ) PMID:21267068; (TS22, RNA in situ) PMID:14681479
- Rassf9: (TS23, RNA in situ) PMID:21267068
- Tbx5: (TS21, RT-PCR) PMID:26093309; (TS23, RNA in situ) PMID:21267068; 2 more
- Pip4k2c: (TS28, knock-in reporter) PMID:24194600
- Septin5: (TS22, RNA in situ) PMID:14681479; (TS28, knock-in reporter) PMID:24194600
- P4ha1: (TS22, RNA in situ) PMID:14681479
- Scamp5: (TS28, knock-in reporter) PMID:24194600
- Elf3: (TS28, knock-in reporter) PMID:24194600
- Zbtb5: (TS28, knock-in reporter) PMID:24194600
- Strn4: (TS28, knock-in reporter) PMID:24194600
- Pink1: (TS28, knock-in reporter) PMID:24194600
- Cxadr: (TS23, RNA in situ) PMID:21267068
- Hap1: (TS22, RNA in situ) PMID:14681479
- Ehmt2: (TS22, RNA in situ) PMID:14681479
- Tlk1: (TS28, knock-in reporter) PMID:24194600
- Tmtc3 (transmembrane and tetratricopeptide repeat containing 3): (TS28, knock-in reporter) PMID:24194600
- Gtf3c2: (TS22, RNA in situ) PMID:14681479
- Efcab6: (TS28, knock-in reporter) PMID:24194600
- Spag4: (TS28, knock-in reporter) PMID:24194600
- Elovl6: (TS22, RNA in situ) PMID:14681479
- Ap4e1: (TS28, knock-in reporter) PMID:24194600
- Snorc: (TS28, knock-in reporter) PMID:24194600
- Zfp503: (TS22, RNA in situ) PMID:14681479
- Idh2: (TS22, RNA in situ) PMID:14681479
- Trps1: (TS20, RNA in situ) PMID:14516672; (TS23, RNA in situ) PMID:21267068
- Lhx4: (TS22, RNA in situ) PMID:14681479
- Homer1: (TS22, RNA in situ) PMID:14681479
- Bnip3l: (TS22, RNA in situ) PMID:14681479
- Msx2: (TS21, RT-PCR) PMID:26093309; (TS19, RT-PCR) PMID:26093309
- Id2: (TS26, RT-PCR) PMID:28827394
- Tmem181a: (TS28, knock-in reporter) PMID:24194600
- Glul: (TS22, RNA in situ) PMID:14681479
- Bcan: (TS22, RNA in situ) PMID:17953485; (TS22, RNA in situ) PMID:14681479
- Ghsr (growth hormone secretagogue receptor): (TS28, knock-in reporter) PMID:24194600
- Yju2: (TS28, knock-in reporter) PMID:24194600
- Lifr: (TS28, knock-in reporter) PMID:24194600
- Wbp1l: (TS28, knock-in reporter) PMID:24194600
- Cct4: (TS28, knock-in reporter) PMID:24194600
- Adcy7: (TS22, RNA in situ) PMID:14681479
- Ptprs: (TS28, knock-in reporter) PMID:24194600
- Spin1: (TS28, knock-in reporter) PMID:24194600
- Ccdc28a: (TS28, knock-in reporter) PMID:24194600
- Vezt: (TS28, knock-in reporter) PMID:24194600
- Atp2a2: (TS28, knock-in reporter) PMID:24194600
- Ptbp2: (TS22, RNA in situ) PMID:14681479
- Ptgdr (prostaglandin D receptor): (TS28, knock-in reporter) PMID:24194600
- Mgst1: (TS23, RNA in situ) PMID:21267068; (TS22, RNA in situ) PMID:14681479
- Trpv4: (TS23, RNA in situ) PMID:21267068
- Cytl1: (TS28, RT-PCR) PMID:17644814; (TS28, RT-PCR) PMID:32736681
- Arid3a: (TS28, knock-in reporter) PMID:24194600
- Dmap1 (DNA methyltransferase 1-associated protein 1): (TS28, knock-in reporter) PMID:24194600
- Ip6k2: (TS22, RNA in situ) PMID:14681479
- Ctnnbip1: (TS28, knock-in reporter) PMID:24194600
- Negr1: (TS22, RNA in situ) PMID:14681479
- Plac9: (TS23, RNA in situ) PMID:21267068
- Kpna2: (TS22, RNA in situ) PMID:14681479
- Mcam: (TS28, knock-in reporter) PMID:24194600
- Fth1: (TS28, knock-in reporter) PMID:24194600
- Aplnr: (TS28, knock-in reporter) PMID:24194600
- Nr6a1: (TS28, knock-in reporter) PMID:24194600
- Rasa3: (TS28, knock-in reporter) PMID:24194600
- Kcnh6: (TS28, knock-in reporter) PMID:24194600
- Flii: (TS28, knock-in reporter) PMID:24194600
- Akap8: (TS22, RNA in situ) PMID:14681479
- Clca2: (TS28, knock-in reporter)
- Bag3: (TS28, knock-in reporter) PMID:24194600
- Phka2: (TS28, knock-in reporter) PMID:24194600
- 1700088E04Rik: (TS28, knock-in reporter) PMID:24194600
- Astn2: (TS23, RNA in situ) PMID:21267068
- Pcnt: (TS27, immunohistochemistry) PMID:26882546
- Son: (TS22, RNA in situ) PMID:14681479
- Lss: (TS22, RNA in situ) PMID:14681479
- 4933427D14Rik: (TS28, knock-in reporter) PMID:24194600
- Ptms: (TS28, knock-in reporter) PMID:24194600
- Cdh2: (TS22, RNA in situ) PMID:14681479
- Tgfb3: (TS19, RNA in situ) PMID:1723948
- Cdkl4: (TS28, knock-in reporter) PMID:24194600
- Ezr: (TS23, RNA in situ) PMID:21267068; (TS22, RNA in situ) PMID:14681479
- Parp8 (poly (ADP-ribose) polymerase family, member 8): (TS28, knock-in reporter) PMID:24194600; (TS23, RNA in situ) PMID:21267068
- Rbl2: (TS28, knock-in reporter) PMID:24194600
- Scd3: (TS23, RNA in situ) PMID:21267068
- Ang: (TS28, knock-in reporter) PMID:24194600
- Tnrc6a: (TS22, RNA in situ) PMID:14681479
- Patz1: (TS22, RNA in situ) PMID:14681479; (TS28, knock-in reporter) PMID:24194600
- Stx19 (syntaxin 19): (TS28, knock-in reporter) PMID:24194600
- Kif2c: (TS28, knock-in reporter) PMID:24194600
- Dram1: (TS28, knock-in reporter) PMID:24194600
- Ncmap: (TS23, RNA in situ) PMID:21267068
- Eif1b: (TS28, knock-in reporter) PMID:24194600
- Dusp1: (TS22, RNA in situ) PMID:14681479
- Gfpt1: (TS22, RNA in situ) PMID:14681479; (TS28, knock-in reporter) PMID:24194600
- Nsd3: (TS28, knock-in reporter) PMID:24194600
- Gkap1: (TS28, knock-in reporter) PMID:24194600
- Nat2: (TS27, knock-in reporter) PMID:15872051
- Il33: (TS28, knock-in reporter) PMID:24194600
- L1cam: (TS22, RNA in situ) PMID:14681479
- Ccdc88c: (TS28, knock-in reporter) PMID:24194600
- Cnmd: (TS21, RNA in situ) PMID:10213081; (TS21, RNA in situ) PMID:11680695
- Sv2b: (TS22, RNA in situ) PMID:14681479
- Hars1: (TS22, RNA in situ) PMID:14681479
- Tle1: (TS22, RNA in situ) PMID:14681479
- Ndn: (TS22, RNA in situ) PMID:14681479
- Kyat1: (TS22, RNA in situ) PMID:14681479
- Bcat2: (TS22, RNA in situ) PMID:14681479
- Jup: (TS28, knock-in reporter) PMID:24194600
- Mecom: (TS22, RNA in situ) PMID:14681479; (TS22, RNA in situ) PMID:1893871
- Btf3: (TS22, RNA in situ) PMID:14681479
- Slc38a10: (TS22, RNA in situ) PMID:14681479
- Ywhae: (TS22, RNA in situ) PMID:14681479
- Pmpcb: (TS28, knock-in reporter) PMID:24194600
- Celsr2: (TS28, knock-in reporter)
- Apbb2: (TS28, knock-in reporter) PMID:24194600
- Bpifb1: (TS28, knock-in reporter) PMID:24194600
- Lrig1: (TS22, RNA in situ) PMID:14681479
- Ska2: (TS28, knock-in reporter) PMID:24194600
- Carf: (TS28, knock-in reporter) PMID:24194600
- Pigs: (TS22, RNA in situ) PMID:14681479
- Wnt5a (WNT family member 5A): (TS22, RNA in situ) PMID:14681479
- Dad1: (TS22, RNA in situ) PMID:14681479
- Lrp1: (TS28, knock-in reporter) PMID:24194600
- Eva1b: (TS23, RNA in situ) PMID:21267068
- Aph1a: (TS28, knock-in reporter) PMID:24194600
- Atg13: (TS28, knock-in reporter) PMID:24194600
- Cyp4f13: (TS22, RNA in situ) PMID:14681479
- Pomgnt1: (TS22, RNA in situ) PMID:14681479
- Ccna2: (TS22, RNA in situ) PMID:14681479
- Prss8: (TS28, knock-in reporter) PMID:24194600; (TS23, RNA in situ) PMID:21267068; 1 more
- Fbxo11: (TS28, knock-in reporter) PMID:24194600
- Cyp4f16: (TS28, knock-in reporter) PMID:24194600
- Btrc: (TS28, knock-in reporter) PMID:24194600
- Eepd1: (TS21, RNA in situ) PMID:16139508
- Esr1: (TS22, RNA in situ) PMID:14681479
- Zhx3: (TS28, knock-in reporter) PMID:24194600
- Cdc14a: (TS28, knock-in reporter) PMID:24194600
- Galnt18: (TS22, RNA in situ) PMID:14681479
- Tcf7l2: (TS27, western) PMID:17335794; (TS22, RNA in situ) PMID:17953485; 2 more
- Gclc: (TS23, RNA in situ) PMID:21267068; (TS22, RNA in situ) PMID:14681479
- Casc3 (exon junction complex subunit): (TS28, knock-in reporter) PMID:24194600
- Loxl4: (TS28, knock-in reporter) PMID:24194600
- Pfkl: (TS22, RNA in situ) PMID:12466854; (TS22, RNA in situ) PMID:14681479; 1 more
- Mid1ip1: (TS28, knock-in reporter) PMID:24194600
- Pygo2: (TS28, knock-in reporter) PMID:24194600
- Higd2a: (TS28, knock-in reporter) PMID:24194600
- Steap2: (TS28, knock-in reporter) PMID:24194600
- Tle5: (TS22, RNA in situ) PMID:14681479
- Riiad1: (TS28, knock-in reporter) PMID:24194600
- Twist2: (TS28, knock-in reporter) PMID:24194600
- Cyp39a1 (cytochrome P450, family 39, subfamily a, polypeptide 1): (TS22, RNA in situ) PMID:14681479
- Smpx: (TS22, RNA in situ) PMID:14681479
- Calm1: (TS22, RNA in situ) PMID:14681479
- Pkm: (TS22, RNA in situ) PMID:14681479
- Sult2b1: (TS22, RNA in situ) PMID:14681479
- Rmp64: (TS28, knock-in reporter) PMID:24194600
- Nrbp2: (TS28, knock-in reporter) PMID:24194600
- Atp5f1a: (TS22, RNA in situ) PMID:14681479
- Ndrg2: (TS22, RNA in situ) PMID:14681479
- Setd6: (TS28, knock-in reporter) PMID:24194600
- Tacc1: (TS24, immunohistochemistry) PMID:16496324
- Gys1: (TS22, RNA in situ) PMID:14681479
- Rab23: (TS28, knock-in reporter) PMID:24194600
- Casp12: (TS28, knock-in reporter)
- Cbfb (core binding factor beta): (TS22, RNA in situ) PMID:14681479
- Scd2: (TS22, RNA in situ) PMID:14681479
- Brms1: (TS28, knock-in reporter) PMID:24194600
- Cdo1: (TS22, RNA in situ) PMID:14681479
- Tmem176b: (TS22, RNA in situ) PMID:14681479
- Col6a3: (TS22, immunohistochemistry) PMID:8806434
- Ptdss1 (phosphatidylserine synthase 1): (TS22, RNA in situ) PMID:14681479
- Epb41: (TS28, knock-in reporter) PMID:24194600
- Golga4: (TS22, RNA in situ) PMID:14681479
- Krt14: (TS28, knock-in reporter) PMID:24194600; (TS26, immunohistochemistry) PMID:40177910
- Comt: (TS22, RNA in situ) PMID:14681479; (TS28, knock-in reporter) PMID:24194600
- Btbd1: (TS28, knock-in reporter) PMID:24194600
- Emc10: (TS28, knock-in reporter) PMID:24194600
- Ap3s2: (TS28, knock-in reporter) PMID:24194600
- Tent4a: (TS28, knock-in reporter) PMID:24194600
- Arhgap5: (TS22, RNA in situ) PMID:17953485; (TS22, RNA in situ) PMID:14681479
- Chd2 (chromodomain helicase DNA binding protein 2): (TS22, RNA in situ) PMID:14681479
- Stard10: (TS28, knock-in reporter) PMID:24194600
- Arf1: (TS28, knock-in reporter) PMID:24194600
- Papss2: (TS22, RNA in situ) PMID:14681479; (TS24, RNA in situ) PMID:17436279
- Hook2: (TS23, RNA in situ) PMID:21267068
- Cops2 (COP9 signalosome subunit 2): (TS22, RNA in situ) PMID:14681479
- Hadh: (TS22, RNA in situ) PMID:14681479; (TS23, RNA in situ) PMID:21267068
- Ripk4: (TS23, RNA in situ) PMID:21267068
- Slc25a24: (TS28, knock-in reporter) PMID:24194600
- Trpm5: (TS28, knock-in reporter)
- Gsk3b (glycogen synthase kinase 3 beta): (TS28, knock-in reporter)
- Chsy1: (TS22, RNA in situ) PMID:14681479
- Ppt1: (TS22, RNA in situ) PMID:14681479
- Snapin: (TS28, knock-in reporter) PMID:24194600
- Mrap: (TS23, RNA in situ) PMID:21267068
- Usp2: (TS28, knock-in reporter) PMID:24194600
- Snai1: (TS22, RNA in situ) PMID:14681479
- Ino80d: (TS28, knock-in reporter) PMID:24194600
- Nup37: (TS28, knock-in reporter) PMID:24194600
- Rnft2: (TS28, knock-in reporter) PMID:24194600
- Lpcat2b: (TS28, knock-in reporter) PMID:24194600
- Fdxacb1: (TS28, knock-in reporter) PMID:24194600
- Gmds: (TS22, RNA in situ) PMID:14681479; (TS23, RNA in situ) PMID:21267068
- Tnks2 (tankyrase, TRF1-interacting ankyrin-related ADP-ribose polymerase 2): (TS28, knock-in reporter) PMID:24194600
- Sox2: (TS22, RNA in situ) PMID:14681479; (TS19, immunohistochemistry) PMID:16543359; 1 more
- Cldn11: (TS23, RNA in situ) PMID:21267068
- Macrod2: (TS28, RT-PCR) PMID:30619475
- Ugt1a6a: (TS22, RNA in situ) PMID:14681479
- C9: (TS28, knock-in reporter) PMID:24194600
- Pam: (TS23, RNA in situ) PMID:21267068
- Taf6: (TS28, knock-in reporter) PMID:24194600
- Fastkd5: (TS28, knock-in reporter) PMID:24194600
- Ptgs1: (TS22, RNA in situ) PMID:14681479
- Kdm8: (TS28, knock-in reporter) PMID:24194600
- Cdh8: (TS22, RNA in situ) PMID:9022055
- Dnmt3l: (TS22, RNA in situ) PMID:14681479
- Nectin4: (TS23, RNA in situ) PMID:21267068
- Slc44a5: (TS23, RNA in situ) PMID:21267068
- Cstb: (TS22, RNA in situ) PMID:14681479
- Erf: (TS28, knock-in reporter) PMID:24194600
- Fzd4: (TS28, knock-in reporter) PMID:24194600; (TS22, RNA in situ) PMID:14681479
- Pwp1: (TS23, RNA in situ) PMID:21267068
- Adss2: (TS22, RNA in situ) PMID:14681479
- Auts2: (TS22, RNA in situ) PMID:14681479
- Map2k4: (TS22, RNA in situ) PMID:14681479
- Rtraf: (TS28, knock-in reporter) PMID:24194600
- Cxxc4: (TS23, RNA in situ) PMID:21267068
- Txnip: (TS22, RNA in situ) PMID:14681479; (TS28, knock-in reporter) PMID:24194600
- Prkcsh (protein kinase C substrate 80K-H): (TS28, knock-in reporter) PMID:24194600
- Slc26a7: (TS22, RNA in situ) PMID:14681479
- Agpat1: (TS28, knock-in reporter) PMID:24194600
- Pakap: (TS23, RNA in situ) PMID:21267068
- Ece1 (endothelin converting enzyme 1): (TS23, RNA in situ) PMID:21267068
- Wtip: (TS28, knock-in reporter) PMID:24194600
- Pgrmc1: (TS22, RNA in situ) PMID:14681479
- H3f3b: (TS28, knock-in reporter) PMID:24194600
- Ube2k: (TS22, RNA in situ) PMID:14681479
- Ifng: (TS28, knock-in reporter) PMID:24194600
- Pcdhg: (TS22, RNA in situ) PMID:14681479
- Kif3c: (TS28, knock-in reporter) PMID:24194600
- Efna1: (TS22, RNA in situ) PMID:14681479
- Pibf1: (TS28, knock-in reporter) PMID:24194600
- Rasa1: (TS28, knock-in reporter) PMID:24194600
- Ncoa5: (TS28, knock-in reporter) PMID:24194600
- Fibin: (TS23, RNA in situ) PMID:21267068
- Cited2: (TS22, RNA in situ) PMID:14681479
- Rgp1: (TS28, knock-in reporter) PMID:24194600
- Aurkb (aurora kinase B): (TS22, RNA in situ) PMID:14681479
- Nhsl1: (TS28, knock-in reporter) PMID:24194600
- Borcs6: (TS28, knock-in reporter) PMID:24194600
- Calm3: (TS22, RNA in situ) PMID:14681479
- F11r: (TS23, RNA in situ) PMID:21267068
- Atp13a2: (TS28, knock-in reporter) PMID:24194600
- Usp22: (TS28, knock-in reporter) PMID:24194600
- Thbd: (TS24, immunohistochemistry) PMID:28306049; (TS23, RNA in situ) PMID:21267068; 5 more

Further genes annotated to more specific terms (135):
- Ikzf2 (IKAROS family zinc finger 2)
- Timeless (timeless circadian clock 1)
- Prr18 (proline rich 18)
- Tgfbr2 (transforming growth factor, beta receptor II)
- B4galt5 (UDP-Gal:betaGlcNAc beta 1,4-galactosyltransferase, polypeptide 5)
- Ackr4 (atypical chemokine receptor 4)
- Hoxb3 (homeobox B3)
- Lrrc7 (leucine rich repeat containing 7)
- Ptn (pleiotrophin)
- Etv1 (ets variant 1)
- Tgfb1 (transforming growth factor, beta 1)
- Mfap4 (microfibrillar-associated protein 4)
- Col1a1 (collagen, type I, alpha 1)
- Synpo (synaptopodin)
- Fgfrl1 (fibroblast growth factor receptor-like 1)
- Sufu (SUFU negative regulator of hedgehog signaling)
- Nkx6-1 (NK6 homeobox 1)
- Bmi1 (Bmi1 proto-oncogene, polycomb ring finger)
- Dsp (desmoplakin)
- Tdg (thymine DNA glycosylase)
- Mylk (myosin, light polypeptide kinase)
- Pknox2 (Pbx/knotted 1 homeobox 2)
- Shisa8 (shisa family member 8)
- Angptl1 (angiopoietin-like 1)
- Anxa5 (annexin A5)
- Scgb3a2 (secretoglobin, family 3A, member 2)
- Tnfrsf19 (tumor necrosis factor receptor superfamily, member 19)
- Maml1 (mastermind like transcriptional coactivator 1)
- Ccl20 (C-C motif chemokine ligand 20)
- Itga4 (integrin alpha 4)
- Cftr (CF transmembrane conductance regulator)
- Fgfbp1 (fibroblast growth factor binding protein 1)
- Gli2 (GLI-Kruppel family member GLI2)
- Pkdcc (protein kinase domain containing, cytoplasmic)
- Ssr1 (signal sequence receptor, alpha)
- Cacng4 (calcium channel, voltage-dependent, gamma subunit 4)
- Tnfaip2 (tumor necrosis factor, alpha-induced protein 2)
- Grik5 (glutamate receptor, ionotropic, kainate 5 (gamma 2))
- Fosl2 (fos-like antigen 2)
- Cst6 (cystatin E/M)
- Nid1 (nidogen 1)
- Fam167a (family with sequence similarity 167, member A)
- Pecam1 (platelet/endothelial cell adhesion molecule 1)
- Krt13 (keratin 13)
- Mtmr1 (myotubularin related protein 1)
- Adm (adrenomedullin)
- Heyl (hairy/enhancer-of-split related with YRPW motif-like)
- Wnt4 (WNT family member 4)
- Hoxa9 (homeobox A9)
- Mpzl2 (myelin protein zero-like 2)
- Edar (ectodysplasin-A receptor)
- Aldh1a2 (aldehyde dehydrogenase family 1, subfamily A2)
- D630045J12Rik (RIKEN cDNA D630045J12 gene)
- Tpd52 (tumor protein D52)
- Spry2 (sprouty RTK signaling antagonist 2)
- Ceacam1 (CEA cell adhesion molecule 1)
- Avpi1 (arginine vasopressin-induced 1)
- Lmo4 (LIM domain only 4)
- Chad (chondroadherin)
- Rflna (refilin A)
- Vangl2 (VANGL planar cell polarity 2)
- Ano6 (anoctamin 6)
- Tbx1 (T-box 1)
- Acvrl1 (activin A receptor, type II-like 1)
- Atp1a1 (ATPase, Na+/K+ transporting, alpha 1 polypeptide)
- Ltbp1 (latent transforming growth factor beta binding protein 1)
- Sall1 (spalt like transcription factor 1)
- Nkx2-9 (NK2 homeobox 9)
- Krt8 (keratin 8)
- Wnt2 (WNT family member 2)
- Myc (Myc proto-oncogene, bHLH transcription factor)
- Ppp1r14a (protein phosphatase 1, regulatory inhibitor subunit 14A)
- Firre (functional intergenic repeating RNA element)
- Tll1 (tolloid-like)
- Cd55b (CD55 molecule, decay accelerating factor for complement B)
- Abtb2 (ankyrin repeat and BTB domain containing 2)
- Mmp17 (matrix metallopeptidase 17)
- Tgfa (transforming growth factor alpha)
- Wwp2 (WW domain containing E3 ubiquitin protein ligase 2)
- Cxcl2 (C-X-C motif chemokine ligand 2)
- Pnpla6 (patatin-like phospholipase domain containing 6)
- Ltbp3 (latent transforming growth factor beta binding protein 3)
- Fgfr1 (fibroblast growth factor receptor 1)
- Efemp2 (epidermal growth factor-containing fibulin-like extracellular matrix protein 2)
- Musk (muscle, skeletal, receptor tyrosine kinase)
- Crispld1 (cysteine-rich secretory protein LCCL domain containing 1)
- Col11a2 (collagen, type XI, alpha 2)
- Bmp7 (bone morphogenetic protein 7)
- Sstr1 (somatostatin receptor 1)
- Rarb (retinoic acid receptor, beta)
- Ppard (peroxisome proliferator activator receptor delta)
- Wnt2b (wingless-type MMTV integration siteWNT)
- Etv5 (ets variant 5)
- Erap1 (endoplasmic reticulum aminopeptidase 1)
- Pdcd4 (programmed cell death 4)
- Itgb5 (integrin beta 5)
- Dnm3os (dynamin 3, opposite strand)
- Fgf7 (fibroblast growth factor 7)
- Dsg2 (desmoglein 2)
- M6pr (mannose-6-phosphate receptor, cation dependent)
- Irx3 (Iroquois related homeobox 3)
- Muc16 (mucin 16)
- Lgi3 (leucine-rich repeat LGI family, member 3)
- Ptpn23 (protein tyrosine phosphatase, non-receptor type 23)
- Col13a1 (collagen, type XIII, alpha 1)
- Kank1 (KN motif and ankyrin repeat domains 1)
- Ssh3 (slingshot protein phosphatase 3)
- Bsg (basigin)
- Scn9a (sodium channel, voltage-gated, type IX, alpha)
- Dnah5 (dynein, axonemal, heavy chain 5)
- Esrp2 (epithelial splicing regulatory protein 2)
- Col11a1 (collagen, type XI, alpha 1)
- Sftpb (surfactant associated protein B)
- Mia (MIA SH3 domain containing)
- Lclat1 (lysocardiolipin acyltransferase 1)
- Dact1 (dishevelled-binding antagonist of beta-catenin 1)
- Trim24 (tripartite motif-containing 24)
- Gabbr1 (gamma-aminobutyric acid type B receptor subunit 1)
- Mycl (Mycl proto-oncogene, bHLH transcription factor)
- Irx5 (Iroquois homeobox 5)
- Edil3 (EGF-like repeats and discoidin I-like domains 3)
- Dtna (dystrobrevin alpha)
- Phlda1 (pleckstrin homology like domain, family A, member 1)
- Zeb1 (zinc finger E-box binding homeobox 1)
- Adgrg6 (adhesion G protein-coupled receptor G6)
- Tgfbi (transforming growth factor, beta induced)
- Gp2 (glycoprotein 2 zymogen granule membrane)
- Jag1 (jagged 1)
- Mepe (matrix extracellular phosphoglycoprotein with ASARM motif (bone))
- Ltf (lactotransferrin)
- Elf5 (E74-like factor 5)
- Hsp90aa1 (heat shock protein 90, alpha (cytosolic), class A member 1)
- Etv4 (ets variant 4)
- Sfi1 (Sfi1 homolog, spindle assembly associated (yeast))
- Nat8f2 (N-acetyltransferase 8 (GCN5-related) family member 2)
